Organism: Mus musculus
Source: miEAA, miRWalk GO mature

microRNAs (2):
mmu-miR-124-3p, mmu-miR-9-5p

microRNA set: GO0036342 post anal tail morphogenesis
